Set: PMC7037253 F1
Species: Homo sapiens
Database: Enrichr library PFOCR Pathways 2023
Study: PMC7037253
Set type: genes read from a pathway figure of a published paper
Resource: https://pfocr.wikipathways.org/

Genes (10):
- AHR (aryl hydrocarbon receptor)
- CD46 (CD46 molecule)
- HIF1A (hypoxia inducible factor 1 subunit alpha)
- IL10 (interleukin 10)
- MTOR (mechanistic target of rapamycin kinase)
- PBX1 (PBX homeobox 1)
- SIRT1 (sirtuin 1)
- STAT3 (signal transducer and activator of transcription 3)
- TLR2 (toll like receptor 2)
- TLR4 (toll like receptor 4)
